Organism: Homo sapiens
Source: Harmonizome dataset GO Cellular Component Annotations
Set type: cellular component
Association: gene-cellular component associations from curated gene annotations
Measurement: association by literature curation

Genes (68):
- ACTL6A (actin like 6A)
- ACTL6B (actin like 6B)
- ACTR5 (actin related protein 5)
- ACTR8 (actin related protein 8)
- ANP32E (acidic nuclear phosphoprotein 32 family member E)
- APPL1 (adaptor protein, phosphotyrosine interacting with PH domain and leucine zipper 1)
- APPL2 (adaptor protein, phosphotyrosine interacting with PH domain and leucine zipper 2)
- ARID1A (AT-rich interaction domain 1A)
- ARID1B (AT-rich interaction domain 1B)
- ATRX (ATRX chromatin remodeler)
- BACC1 (BPTF associated chromatin complex component 1)
- BAZ1A (bromodomain adjacent to zinc finger domain 1A)
- BPTF (bromodomain PHD finger transcription factor)
- BRD8 (bromodomain containing 8)
- CECR2 (CECR2 histone acetyl-lysine reader)
- CHD3 (chromodomain helicase DNA binding protein 3)
- CHD4 (chromodomain helicase DNA binding protein 4)
- CHD5 (chromodomain helicase DNA binding protein 5)
- CHRAC1 (chromatin accessibility complex subunit 1)
- CSNK2A1 (casein kinase 2 alpha 1)
- DAXX (death domain associated protein)
- DPF1 (double PHD fingers 1)
- DPF3 (double PHD fingers 3)
- EP400 (E1A binding protein p400)
- GATAD2A (GATA zinc finger domain containing 2A)
- HDAC1 (histone deacetylase 1)
- HDAC2 (histone deacetylase 2)
- HMGXB4 (HMG-box containing 4)
- ING3 (inhibitor of growth family member 3)
- INO80 (INO80 complex ATPase subunit)
- INO80B (INO80 complex subunit B)
- INO80C (INO80 complex subunit C)
- INO80E (INO80 complex subunit E)
- KAT5 (lysine acetyltransferase 5)
- MBD3 (methyl-CpG binding domain protein 3)
- MCRS1 (microspherule protein 1)
- MTA1 (metastasis associated 1)
- MTA2 (metastasis associated 1 family member 2)
- NACC2 (NACC family member 2)
- NCR1 (natural cytotoxicity triggering receptor 1)
- NFRKB (nuclear factor related to kappaB binding protein)
- PHF10 (PHD finger protein 10)
- RB1 (RB transcriptional corepressor 1)
- RBBP4 (RB binding protein 4, chromatin remodeling factor)
- RBBP7 (RB binding protein 7, chromatin remodeling factor)
- RSF1 (remodeling and spacing factor 1)
- RUVBL1 (RuvB like AAA ATPase 1)
- RUVBL2 (RuvB like AAA ATPase 2)
- SALL1 (spalt like transcription factor 1)
- SALL2 (spalt like transcription factor 2)
- SMARCA1 (SNF2 related chromatin remodeling ATPase 1)
- SMARCA2 (SWI/SNF related BAF chromatin remodeling complex subunit ATPase 2)
- SMARCA4 (SWI/SNF related BAF chromatin remodeling complex subunit ATPase 4)
- SMARCA5 (SNF2 related chromatin remodeling ATPase 5)
- SMARCB1 (SWI/SNF related BAF chromatin remodeling complex subunit B1)
- SMARCC1 (SWI/SNF related BAF chromatin remodeling complex subunit C1)
- SMARCC2 (SWI/SNF related BAF chromatin remodeling complex subunit C2)
- SMARCD1 (SWI/SNF related BAF chromatin remodeling complex subunit D1)
- SMARCD2 (SWI/SNF related BAF chromatin remodeling complex subunit D2)
- SMARCD3 (SWI/SNF related BAF chromatin remodeling complex subunit D3)
- SMARCE1 (SWI/SNF related BAF chromatin remodeling complex subunit E1)
- SS18 (SS18 subunit of BAF chromatin remodeling complex)
- SS18L1 (SS18L1 subunit of BAF chromatin remodeling complex)
- TFPT (TCF3 fusion partner)
- TRRAP (transformation/transcription domain associated protein)
- UCHL5 (ubiquitin C-terminal hydrolase L5)
- YY1 (YY1 transcription factor)
- ZNHIT1 (zinc finger HIT-type containing 1)

Gene list: swi/snf superfamily-type complex
A protein complex that contains an ortholog of the Saccharomyces ATPase Swi2/Snf2 as one of the core components and mediates assembly of nucleosomes, changes to the spacing or structure of nucleosomes, or some combination of those activities in a manner that requires ATP. (Gene Ontology, GO_0070603)
Link: http://amigo.geneontology.org/amigo/term/GO:0070603
